# GENISTEIN

Organism: Homo sapiens
Source: DGIdb

Targets (57):
- ABCG2 (ATP binding cassette subfamily G member 2 (JR blood group)): NCI
- ABL1 (ABL proto-oncogene 1, non-receptor tyrosine kinase): NCI
- AGTR1 (angiotensin II receptor type 1): NCI
- AHR (aryl hydrocarbon receptor): DTC
- ATAD5 (ATPase family AAA domain containing 5): DTC
- BGLAP (bone gamma-carboxyglutamate protein): NCI
- BIRC5 (baculoviral IAP repeat containing 5): NCI
- CCNA2 (cyclin A2): NCI
- CEACAM5 (CEA cell adhesion molecule 5): NCI
- CEL (carboxyl ester lipase): NCI
- CFTR (CF transmembrane conductance regulator): activator; GuideToPharmacology, NCI, PharmGKB
- CXCR2 (C-X-C motif chemokine receptor 2): NCI
- CYP19A1 (cytochrome P450 family 19 subfamily A member 1): NCI
- CYP1A2 (cytochrome P450 family 1 subfamily A member 2): DTC
- CYP2B6 (cytochrome P450 family 2 subfamily B member 6): NCI
- CYP2C19 (cytochrome P450 family 2 subfamily C member 19): DTC
- CYP3A4 (cytochrome P450 family 3 subfamily A member 4): DTC
- EPHA8 (EPH receptor A8): NCI
- ESR1 (estrogen receptor 1): DTC
- ESR2 (estrogen receptor 2): agonist; GuideToPharmacology, TTD
- ESRRA (estrogen related receptor alpha): agonist; GuideToPharmacology
- ESRRB (estrogen related receptor beta): agonist; GuideToPharmacology
- ESRRG (estrogen related receptor gamma): agonist; GuideToPharmacology
- GADD45A (growth arrest and DNA damage inducible alpha): NCI
- GBA1 (glucosylceramidase beta 1): DTC
- GFAP (glial fibrillary acidic protein): NCI
- HPGD (15-hydroxyprostaglandin dehydrogenase): DTC
- IL1R1 (interleukin 1 receptor type 1): NCI
- KLK3 (kallikrein related peptidase 3): NCI
- MGMT (O-6-methylguanine-DNA methyltransferase): NCI
- NFE2L2 (NFE2 like bZIP transcription factor 2): DTC
- NPC1 (NPC intracellular cholesterol transporter 1): DTC
- NR1H4 (nuclear receptor subfamily 1 group H member 4): DTC
- NRG1 (neuregulin 1): NCI
- NTF3 (neurotrophin 3): NCI
- PAEP (progestagen associated endometrial protein): NCI
- PLG (plasminogen): NCI
- PRL (prolactin): NCI
- PTGES3 (prostaglandin E synthase 3): NCI
- RAB9A (RAB9A, member RAS oncogene family): DTC
- RET (ret proto-oncogene): NCI
- RXRA (retinoid X receptor alpha): DTC
- SLC2A1 (solute carrier family 2 member 1): NCI
- SLC2A4 (solute carrier family 2 member 4): NCI
- SMAD3 (SMAD family member 3): NCI
- SMN1 (survival of motor neuron 1, telomeric): DTC
- SMN2 (survival of motor neuron 2, centromeric): DTC
- TAS2R14 (taste 2 receptor member 14): agonist; GuideToPharmacology
- TAS2R39 (taste 2 receptor member 39): agonist; GuideToPharmacology
- TAT (tyrosine aminotransferase): NCI
- TG (thyroglobulin): NCI
- TGFB1 (transforming growth factor beta 1): NCI
- THPO (thrombopoietin): DTC
- TJP1 (tight junction protein 1): NCI
- TOP2A (DNA topoisomerase II alpha): DTC
- TP53 (tumor protein p53): DTC
- TRPC5 (transient receptor potential cation channel subfamily C member 5): activator; GuideToPharmacology
